Sec23ip
Mus musculus, miEAA, miRTarBase mature

microRNAs (17):
mmu-miR-122-5p, mmu-miR-1264-3p, mmu-miR-139-5p, mmu-miR-24-3p, mmu-miR-3089-5p, mmu-miR-3106-5p, mmu-miR-3475-3p, mmu-miR-369-3p, mmu-miR-374b-5p, mmu-miR-466b-3p, mmu-miR-466c-3p, mmu-miR-466l-3p, mmu-miR-466p-3p, mmu-miR-493-3p, mmu-miR-5114, mmu-miR-5133, mmu-miR-546
